Organism: Drosophila melanogaster
Source: Gene Ontology annotations
Aspect: biological process
Evidence codes: IBA biological aspect of ancestor; IDA direct assay; IEA electronic annotation; ISS sequence or structural similarity

Genes annotated directly (6):
- CG42450 (uncharacterized protein): involved in, IBA
- Dop1R1 (Dopamine 1-like receptor 1): involved in, ISS PMID:10908591
- Dop1R2 (Dopamine 1-like receptor 2): involved in, ISS PMID:10908591
- Dop2R (Dopamine 2-like receptor): involved in, IDA PMID:12391323
- DopEcR (Dopamine/Ecdysteroid receptor): involved in, IEA
- Gbeta5 (G protein beta subunit 5): involved in, IBA

Further genes annotated to more specific terms (2):
Galphaf, Galphas

GO term: G protein-coupled dopamine receptor signaling pathway
A G protein-coupled receptor signaling pathway initiated by a dopamine binding to its receptor on the surface of a target cell, and ending with the regulation of a downstream cellular process.
Identifier: GO:0007212
Parent terms: is a G protein-coupled receptor signaling pathway; part of cellular response to dopamine
Child terms with annotated genes: adenylate cyclase-activating dopamine receptor signaling pathway (4)
